Organism: Homo sapiens
Source: Gene Ontology annotations
Aspect: biological process
Evidence codes: IBA biological aspect of ancestor; IDA direct assay; IEA electronic annotation; ISS sequence or structural similarity; TAS traceable author statement

Genes annotated directly (5):
- SLC6A14 (solute carrier family 6 member 14): involved in, IBA
- SLC6A5 (solute carrier family 6 member 5): involved in, IDA PMID:16751771; IBA
- SLC6A20 (solute carrier family 6 member 20): involved in, IDA PMID:33428810; ISS; IBA
- SLC6A7 (solute carrier family 6 member 7): involved in, IBA
- SLC6A9 (solute carrier family 6 member 9): involved in, TAS (occurs in basolateral plasma membrane; part of intestinal villus of ileum) PMID:11159884; ISS (part of erythrocyte development; occurs in erythroid progenitor cell; part of positive regulation of heme biosynthetic process); ISS; IBA; 1 more

GO term: glycine import across plasma membrane
The directed movement of glycine from outside of a cell, across the plasma membrane and into the cytosol.
Identifier: GO:1903804
Synonyms: glycine import into cell
Parent terms: is a glycine transport; is a amino acid import across plasma membrane; is a carboxylic acid transmembrane transport
